Organism: Caenorhabditis elegans
Source: WormEnrichr library GO Biological Process 2018
Set type: genes annotated to a Gene Ontology biological process

Genes (27):
- toe-2 (Target of ERK kinase mpk-1)
- vha-12 (V-type proton ATPase subunit B 1)
- pal-1 (Homeobox protein pal-1)
- vha-10 (putative V-type proton ATPase subunit G)
- unc-32 (V-type proton ATPase 116 kDa subunit a 1)
- unc-3 (Transcription factor unc-3)
- ced-13 (uncharacterized protein)
- hlh-3 (Helix-loop-helix protein 3)
- ned-8 (Ubiquitin-like protein NEDD8)
- cul-1 (Cullin-1)
- eel-1 (HECT-type E3 ubiquitin transferase)
- wts-1 (Serine/threonine-protein kinase WARTS homolog)
- daf-16 (Forkhead box protein O)
- dre-1 (F-box domain-containing protein;F-box protein dre-1)
- egl-1 (Programmed cell death activator egl-1)
- spe-5 (V-type proton ATPase subunit B 2)
- ces-2 (Transcription factor ces-2)
- cbp-1 (Protein cbp-1)
- vha-2 (V-type proton ATPase 16 kDa proteolipid subunit c 3)
- ced-4 (Cell death protein 4)
- unc-68 (Ryanodine receptor)
- ant-1.1 (ADP/ATP translocase)
- pig-1 (Maternal embryonic leucine zipper kinase)
- sptf-3 (Specificity protein transcription factor 3)
- eif-3.K (Eukaryotic translation initiation factor 3 subunit K)
- hlh-2 (Helix-loop-helix protein hlh-2)
- skr-1 (Skp1-related protein)

Set: positive regulation of programmed cell death (GO:0043068)
